Organism: Mus musculus
Source: miEAA, miRTarBase mature

microRNAs (1):
- mmu-miR-694

microRNA set: Slc22a3
